# DLX1 (distal-less homeobox 1)

Organism: Homo sapiens
Source: ChEA3 tissue library, lymphatic
Content: genes co-expressed with the factor in samples of this tissue

Co-expressed genes (300):
VGF, TRNP1, TWIST1, IGFN1, AOX1, SLC20A1, SLC45A2, UCN2, WNT5A, CPA4, ALX1, PCDHGA12, FN1, BTG4, IRX5, CDKN2A, PLOD2, ZNF560, FOXL1, PHLDA2, NPTX2, PKD1, FOXE3, COL25A1, ECM1,
ITGA5, ELOVL3, RTN4RL1, RGMB, TUBB3, NEFH, CTSB, PFN2, TIMP1, FOXD1, CGB8, AC009237.17, AC009238.7, BMP1, TFAP2A, NIBAN2, PCDHGC5, LGALS3BP, AC004870.5, DLX2, FBN2, CLEC11A, GCK, TEX15, ANKRD36P1,
LOXL2, CHPF, TMEM179, FOXL2, TMEM59L, KIAA1755, MEIS3P1, MT2A, TUSC3, SATB2, HOXC8, COL5A2, SHC1, SMIM45, RP5-1121H13.1, TENT5D, GPC1, ARL9, ARSI, F3, FZD2, CTB-60B18.22, CDKN2B, GPR39, GBX1,
COLGALT1, LAMA1, GLB1L, EXTL2, IL36R, FKBP10, CGB7, RP11-359E7.3, TAF7L, EVA1B, KRTAP2-3, NLRP10, FBLL1, OMP, RP1-186E20.1, AC234582.2, NXF3, YAP1P1, RP11-529A4.4, MEIS3P2, MTCL3, IGFBP2, NRCAM, SRPX2, RP11-501C14.7,
RP11-22C8.1, SERPINE1, QPCT, CTD-3162L10.5, COL1A2, MINPP1, CH17-472G23.1, GPR62, PPP1R12BP1, GPRIN1, AC009133.22, SNAP25, CYTL1, ITGA3, MESP2, SLC6A15, BIN1, HOXC5, DCBLD2, COL7A1, PLIN3, HMGA2, SYDE1, NKX2-6, IFI6,
RP11-478C6.5, CTB-60B18.10, RP11-67P15.1, NRSN2, CTD-2278I10.6, CNP, RPSAP27, GALNT5, PCOLCE, STRA6, SLC10A4, MAGED1, POPDC3, KRTAP1-5, GGTLC4P, MRC2, FGF5, ANKH, MTND6P3, ARMCX2, COL1A1, EVC, NBPF4, TNFRSF10B, FKBP14,
WNT5B, SLC16A8, RIN1, NETO2, SPON2, HRH1, CAPN2, RP11-270L13.1, CBARP, PTGES, OR4E1, SEMA3C, RPL7P55, HSPA8P6, MYO19, BRME1, KRT8P47, PEG10, PLD3, A4GNT, CLMP, IGF2BP1, ITGB5, RP11-566K11.2, CCR10,
FERD3L, SLC9A1, SLC25A6P1, GPX8, IFIT1, GLIS1, DLL3, C1orf122, SPX, RP3-403A15.5, CCN2, RP11-80H5.5, EIF4G1, LY6E, AC009299.5, KLF17, CAD, TLCD1, SPATS2L, GPSM1, RP11-529A4.7, RP11-1085N6.1, TNFRSF12A, MARVELD1, KRT34,
CGB1, GBA1, STX1A, CTB-60B18.6, FAM53A, IFNE, LTBP1, ICAM5, GSTT2B, ARF4, ZSWIM2, TLR3, KIF7, BSG, BCL2L2-PABPN1, DHX33, PLEKHA4, BCL2L13, EIF5A, ATAD3A, CHSY3, LAMB1, RP11-163O19.8, CUL7, KRT8P14,
IKBIP, KHSRP, UBTD1, CERCAM, SPESP1, RTN4, SERPINH1, SMIM21, NT5DC2, CKAP4, ZFR2, WLS, UCHL1, NACC1, NLGN2, NAB2, LMAN1, CHPF2, SLC18A3, RP11-366M4.8, TMEM201, TUBB4B, RAB38, GPR156, CBX6,
MEIS3, FGFR1, ZNF703, GAPDHP67, XXBAC-BPG32J3.22, RP11-66N11.6, PLAUR, TEAD1, GBX2, IPO4, LLGL1, LINC02693, C6orf120, COPS8, AGPAT1, NR2F1, GDF5, TSR1, TIMP2, AC005307.3, TRAM1L1, SIGMAR1, FAM162B, LHB, SHROOM2,
AC002310.11, PTX4, CMPK2, KIAA0408, MAST2, MMP14, HORMAD2, QSOX1, RP13-395E19.2, RIGI, APCDD1L, GAPDHP66, CHST2, POGLUT3, KIRREL1, RPSAP1, EN2, SRP68P3, P3H3, PPIAP1, ZNF541, NR2F6, HS3ST3A1, NCSTN, GANAB
